15901920-Table2
Homo sapiens, Harmonizome dataset GeneSigDB Published Gene Signatures

Study: PMID:15901920
Link: http://genesigdb.org/genesigdb/signaturedetail.jsp?signatureId=15901920-Table2
Set type: PubMedID
Association: gene-PubMedID associations by PubMedID of publication reporting gene signature
Measurement: association by data aggregation

Genes (41):
- ADGRL3 (adhesion G protein-coupled receptor L3)
- BHLHE40 (basic helix-loop-helix family member e40)
- CA12 (carbonic anhydrase 12)
- CPA1 (carboxypeptidase A1)
- CREG1 (cellular repressor of E1A stimulated genes 1)
- CRISPLD2 (cysteine rich secretory protein LCCL domain containing 2)
- CRYZ (crystallin zeta)
- CYP11A1 (cytochrome P450 family 11 subfamily A member 1)
- CYP17A1 (cytochrome P450 family 17 subfamily A member 1)
- DDC (dopa decarboxylase)
- DHCR7 (7-dehydrocholesterol reductase)
- EGLN3 (egl-9 family hypoxia inducible factor 3)
- FDX1 (ferredoxin 1)
- GSTA1 (glutathione S-transferase alpha 1)
- HAO2 (hydroxyacid oxidase 2)
- HBE1 (hemoglobin subunit epsilon 1)
- HMGCS2 (3-hydroxy-3-methylglutaryl-CoA synthase 2)
- IL4R (interleukin 4 receptor)
- INSIG1 (insulin induced gene 1)
- ISYNA1 (inositol-3-phosphate synthase 1)
- LPAR1 (lysophosphatidic acid receptor 1)
- MSMO1 (methylsterol monooxygenase 1)
- MYOM2 (myomesin 2)
- NTRK2 (neurotrophic receptor tyrosine kinase 2)
- PGR (progesterone receptor)
- PLA2G1B (phospholipase A2 group IB)
- PPP1R3C (protein phosphatase 1 regulatory subunit 3C)
- RASD1 (ras related dexamethasone induced 1)
- REEP6 (receptor accessory protein 6)
- S100A8 (S100 calcium binding protein A8)
- S100A9 (S100 calcium binding protein A9)
- S100G (S100 calcium binding protein G)
- SCARB1 (scavenger receptor class B member 1)
- SLC2A1 (solute carrier family 2 member 1)
- SLC7A8 (solute carrier family 7 member 8)
- SQLE (squalene epoxidase)
- STAR (steroidogenic acute regulatory protein)
- SUSD3 (sushi domain containing 3)
- TM7SF2 (transmembrane 7 superfamily member 2)
- VEGFA (vascular endothelial growth factor A)
- VLDLR (very low density lipoprotein receptor)
